GO term: developmental maturation
Species: Homo sapiens
Database: Gene Ontology annotations
Description: A developmental process, independent of morphogenetic (shape) change, that is required for an anatomical structure, cell or cellular component to attain its fully functional state.
Identifier: GO:0021700
Parent terms: is a developmental process
Child terms with annotated genes: synaptic vesicle maturation (24); pigment granule maturation (11); synapse maturation (13); anatomical structure maturation (146)
Aspect: biological process
Evidence codes: IEA electronic annotation

Genes annotated directly (1):
- MAP1B (microtubule associated protein 1B): involved in, IEA

Further genes annotated to more specific terms (192):
ABHD2, ACTL6B, ACVRL1, ADAMTS12, ADAMTS7, ADGRB3, AGRN, ANG, ANKRD27, ANKS1A, AP1G1, AP1M1, AP3D1, APP, ATP6AP1, ATP6AP2, ATP6V0A1, ATP6V0A4, ATP6V0C, ATP6V0D1, ATP6V1A, ATP6V1B1, ATP6V1B2, ATP6V1C1, ATP6V1D,
ATP6V1F, ATP6V1G1, ATP6V1G2, ATP6V1G3, ATP6V1H, AXL, B4GALT5, B4GALT6, BAIAP3, BAP1, BCAN, BLOC1S3, BLOC1S5, BLOC1S6, BSPH1, C1QA, C3, CABYR, CATSPER1, CATSPER2, CATSPER3, CATSPER4, CATSPERB, CATSPERD, CATSPERE,
CATSPERG, CATSPERH, CATSPERQ, CATSPERT, CATSPERZ, CCDC154, CCL19, CCL21, CCNB1, CCR6, CD63, CDH3, CEND1, CFTR, CLCN3, CLN5, CNGB1, CNTN2, CNTNAP2, CX3CL1, CX3CR1, DAG1, DDIT3, DEFB1, DLG2,
DLG4, EBP, EDN1, EDNRA, EFCAB9, ELSPBP1, EPHA8, EREG, FARP2, FGFR3, G6PD, GH1, HEATR3, HES5, HID1, IGF1, IGSF21, IL21, IQCF1, KCNB1, KCNIP2, KDM1A, LEP, LGI4, LHX6,
LNX1, LRRC7, LSM14B, LYL1, MBTPS2, MOS, MTCH1, MYOC, NDRG4, NEMP1, NKX6-1, NPPC, NPR2, NRCAM, NRXN1, NSUN2, OCA2, OOSP2, P2RX5, PABPC1L, PABPC4L, PALM, PAX2, PCSK4, PDE3A,
PFN1, PHOSPHO1, PICALM, PICK1, PLD6, PLEK2, PLXNB1, PPARG, PRKACA, PTEN, PTPRN, RAB24, RAB32, RAB38, RECK, RFX3, RHOA, RND1, ROPN1, ROPN1B, ROPN1L, RXFP2, RXRA, RYR1, S1PR1,
SCARF1, SCLT1, SEMA4D, SEMG1, SEMG2, SEZ6, SEZ6L, SEZ6L2, SHANK1, SIX3, SLC24A4, SLC26A3, SLC26A6, SLFN14, SMIM45, SNX19, SPTBN4, SRRM4, STXBP1, SYBU, SYP, TDRD1, TDRD5, TDRD6, TDRD7,
TDRKH, TMEM79, TUBB8, TUT4, TUT7, VEGFA, WASHC5, XYLT1, YTHDF2, ZAR1, ZAR1L, ZBTB16, ZBTB7A, ZDHHC15, ZDHHC2, ZDHHC20, ZMYND12
